Organism: Homo sapiens
Source: Probes & Drugs

Targets (4):
- ADORA1 (adenosine A1 receptor): biochemical pActivity 7.47
- ADORA2A (adenosine A2a receptor): biochemical pActivity 6.71
- ADORA2B (adenosine A2b receptor): cellular pActivity 9.22
- ADORA3 (adenosine A3 receptor): cellular pActivity 6.12

Compound: PD091697
